Phosphatidylglycerol Binding (GO:1901611)
Homo sapiens, Enrichr library GO Molecular Function 2026

Set type: genes annotated to a Gene Ontology molecular function
Resource: http://www.geneontology.org/

Genes (17):
- ANXA13 (annexin A13)
- GSDMB (gasdermin B)
- GSDMD (gasdermin D)
- GSDME (gasdermin E)
- IRGM (immunity related GTPase M)
- MME (membrane metalloendopeptidase)
- NME4 (NME/NM23 nucleoside diphosphate kinase 4)
- OPA1 (OPA1 mitochondrial dynamin like GTPase)
- PITPNA (phosphatidylinositol transfer protein alpha)
- PITPNC1 (phosphatidylinositol transfer protein cytoplasmic 1)
- PLEKHN1 (pleckstrin homology domain containing N1)
- PLTP (phospholipid transfer protein)
- RPE65 (retinoid isomerohydrolase RPE65)
- SPATA18 (spermatogenesis associated 18)
- STOML2 (stomatin like 2)
- UCP1 (uncoupling protein 1)
- UQCC3 (ubiquinol-cytochrome c reductase complex assembly factor 3)
